Organism: Xenopus tropicalis
Source: Alliance of Genome Resources disease annotations
Evidence codes: IEA electronic annotation

Associated genes (2):
- irf6 (interferon regulatory factor 6): implicated via orthology, IEA based on IRF6 (Hsa)
- irf6.2 (interferon regulatory factor 6, gene 2): implicated via orthology, IEA based on IRF6 (Hsa)

Disease: orofacial cleft 6
An orofacial cleft that has material basis in variation in an enhancer of the IRF6 gene on chromosome 1q32.
Identifier: DOID:0080593
Synonyms: OFC6
Parent terms: is a orofacial cleft; is a autosomal dominant disease
